congenital muscular dystrophy-dystroglycanopathy type A3
Xenopus tropicalis, Alliance of Genome Resources disease annotations

A congenital muscular dystrophy-dystroglycanopathy type A that has material basis in homozygous or compound heterozygous mutation in POMGNT1 on 1p34.1.

Identifier: DOID:0111236
Synonyms: congenital muscular dystrophy-dystroglycanopathy with brain and eye anomalies type A3; MDDGA3; muscular dystrophy-dystroglycanopathy (congenital with brain and eye anomalies), type A, 3; Walker-Warburg syndrome or muscle-eye-brain disease, POMGNT1-related
Parent terms: is a congenital muscular dystrophy-dystroglycanopathy type A
Evidence codes: IEA electronic annotation

Associated genes (1):
- pomgnt1 (protein O-linked mannose N-acetylglucosaminyltransferase 1 (beta 1,2-)): implicated via orthology, IEA based on POMGNT1 (Hsa)
